descending colon
Mus musculus, Alliance of Genome Resources curated wild-type expression

Identifier: EMAPA:35285
Parent terms: part of colon
Aspect: anatomical structure

Genes expressed here (469):
- Ccnb1: (TS28, RT-PCR)
- Kcnj6: (TS28, RT-PCR)
- Frk: (TS28, RT-PCR)
- Vps35: (TS28, RT-PCR)
- Notch3 (notch 3): (TS28, RT-PCR)
- F8: (TS28, RT-PCR)
- Hspa4l: (TS28, RT-PCR)
- Tubb2a: (TS28, RT-PCR)
- Tgfa: (TS28, RT-PCR)
- Cfi: (TS28, RT-PCR)
- Dnajc2: (TS28, RT-PCR)
- Itgb2: (TS28, RT-PCR)
- H2-DMa: (TS28, RT-PCR)
- Hspg2 (perlecan (heparan sulfate proteoglycan 2)): (TS28, RT-PCR)
- Slc1a1: (TS28, RT-PCR)
- Stat1: (TS28, RT-PCR)
- Glrp1: (TS28, RT-PCR)
- Zfp36: (TS28, RT-PCR)
- Cebpz: (TS28, RT-PCR)
- Hspb1: (TS28, RT-PCR)
- Sox2: (TS28, RT-PCR)
- Mdm2: (TS28, RT-PCR)
- Nr2c2: (TS28, RT-PCR)
- Map3k1: (TS28, RT-PCR)
- Drd4: (TS28, RT-PCR)
- Ptger1: (TS28, RT-PCR)
- Tubb5 (tubulin, beta 5 class I): (TS28, RT-PCR)
- Mitf: (TS28, RT-PCR)
- Ywhaz: (TS28, RT-PCR)
- Anxa5: (TS28, RT-PCR)
- Prkd1 (protein kinase D1): (TS28, RT-PCR)
- Cd53: (TS28, RT-PCR)
- Zfp354a (zinc finger protein 354A): (TS28, RT-PCR)
- Ilk: (TS28, RT-PCR)
- Tubb4a: (TS28, RT-PCR)
- Hsph1: (TS28, RT-PCR)
- Brca1: (TS28, RT-PCR)
- Eno3: (TS28, RT-PCR)
- Hadh: (TS28, RT-PCR)
- Drd5: (TS28, RT-PCR)
- Hoxc10: (TS28, RT-PCR)
- Jun (Jun proto-oncogene, AP-1 transcription factor subunit): (TS28, RT-PCR)
- Cep250 (centrosomal protein 250): (TS28, RT-PCR)
- Ntan1: (TS28, RT-PCR)
- Mns1: (TS28, RT-PCR)
- Hoxa13: (TS28, RT-PCR)
- Limk1 (LIM domain kinase 1): (TS28, RT-PCR)
- Ptgir (prostaglandin I receptor (IP)): (TS28, RT-PCR)
- Ezh2: (TS28, RT-PCR)
- Trac: (TS28, RT-PCR)
- Ccndbp1: (TS28, RT-PCR)
- Gria2: (TS28, RT-PCR)
- Arg1: (TS28, RT-PCR)
- Zfp36l1: (TS28, RT-PCR)
- Eno2: (TS28, RT-PCR)
- Acta1: (TS28, RT-PCR)
- Ak2: (TS28, RT-PCR)
- Gria1: (TS28, RT-PCR)
- Rps29: (TS28, RT-PCR)
- Trp53: (TS28, RT-PCR)
- Oprk1: (TS28, RT-PCR)
- Atp6v0d1: (TS28, RT-PCR)
- Cxcl12: (TS28, RT-PCR)
- Itgb1: (TS28, RT-PCR)
- Slc6a11: (TS28, RT-PCR)
- Atf3: (TS28, RT-PCR)
- Gal: (TS28, RT-PCR)
- Ptger2: (TS28, RT-PCR)
- Prkaca: (TS28, RT-PCR)
- Rpsa: (TS28, RT-PCR)
- Xiap: (TS28, RT-PCR)
- Ghr: (TS28, RT-PCR)
- Prkch: (TS28, RT-PCR)
- Tkt: (TS28, RT-PCR)
- Gad1: (TS28, RT-PCR)
- Egf: (TS28, RT-PCR)
- Prkcz: (TS28, RT-PCR)
- Alas2 (aminolevulinic acid synthase 2, erythroid): (TS28, RT-PCR)
- Faf1: (TS28, RT-PCR)
- Trbv14: (TS28, RT-PCR)
- Wnt3: (TS28, RT-PCR)
- Mmp7 (matrix metallopeptidase 7): (TS28, RT-PCR)
- Hars1: (TS28, RT-PCR)
- Dvl2: (TS28, RT-PCR)
- Psap: (TS28, RT-PCR)
- Nefl: (TS28, RT-PCR)
- Irf9: (TS28, RT-PCR)
- Hoxb5: (TS28, RT-PCR)
- Itga7 (integrin alpha 7): (TS28, RT-PCR)
- Smc2: (TS28, RT-PCR)
- Cd55: (TS28, RT-PCR)
- Ptpn18: (TS28, RT-PCR)
- Kcnj3: (TS28, RT-PCR)
- Dnajc3: (TS28, RT-PCR)
- Mcm7: (TS28, RT-PCR)
- Itgb5: (TS28, RT-PCR)
- Ppm1g: (TS28, RT-PCR)
- Mtcp1: (TS28, RT-PCR)
- Nos2: (TS28, RT-PCR)
- Gpr83 (G protein-coupled receptor 83): (TS28, RT-PCR)
- Cd2: (TS28, RT-PCR)
- Akt1: (TS28, RT-PCR)
- Drp2: (TS28, RT-PCR)
- Cel (carboxyl ester lipase): (TS28, RT-PCR)
- Cd44: (TS28, RT-PCR)
- Cd8b1: (TS28, RT-PCR)
- Adam2 (a disintegrin and metallopeptidase domain 2): (TS28, RT-PCR)
- Igf2: (TS28, RT-PCR)
- Lamb3: (TS28, RT-PCR)
- Erbb3: (TS28, RT-PCR)
- Tacr3: (TS28, RT-PCR)
- Prdx3: (TS28, RT-PCR)
- Cox4i1: (TS28, RT-PCR)
- Pon3: (TS28, RT-PCR)
- Cck: (TS28, RT-PCR)
- Jak2: (TS28, RT-PCR)
- Lepr: (TS28, RT-PCR)
- Itga6: (TS28, RT-PCR)
- Ywhaq (tyrosine 3-monooxygenase/tryptophan 5-monooxygenase activation protein theta): (TS28, RT-PCR)
- Grin2c: (TS28, RT-PCR)
- Btnl2: (TS28, RT-PCR) PMID:10803852
- Htr3a: (TS28, RT-PCR)
- Rida: (TS28, RT-PCR)
- Dad1: (TS28, RT-PCR)
- Il2rg: (TS28, RT-PCR)
- Laptm5: (TS28, RT-PCR)
- Cdk5: (TS28, RT-PCR)
- Prap1 (proline-rich acidic protein 1): (TS28, RT-PCR)
- Hoxc8: (TS28, RT-PCR)
- En2: (TS28, RT-PCR)
- Zic2 (zinc finger protein of the cerebellum 2): (TS28, RT-PCR)
- Rnase1: (TS28, RT-PCR)
- Gla: (TS28, RT-PCR)
- Gdnf: (TS28, RT-PCR)
- Prkcd: (TS28, RT-PCR)
- Kcnj2: (TS28, RT-PCR)
- Cidec: (TS28, RT-PCR)
- Omp: (TS28, RT-PCR)
- Map2k6: (TS28, RT-PCR)
- Vil1: (TS28, RT-PCR)
- Fpgs: (TS28, RT-PCR)
- Tnfrsf8: (TS28, RT-PCR)
- Bcar1: (TS28, RT-PCR)
- Fos: (TS28, RT-PCR)
- Lyn: (TS28, RT-PCR)
- Scg2: (TS28, RT-PCR)
- P2ry1: (TS28, RT-PCR)
- Abi1 (abl interactor 1): (TS28, RT-PCR)
- Pno1: (TS28, RNA in situ) PMID:23029399; (TS27, RNA in situ) PMID:23029399
- Cd40: (TS28, RT-PCR)
- Kpna1: (TS28, RT-PCR)
- Rps4x: (TS28, RT-PCR)
- Scg3: (TS28, RT-PCR)
- Aurkb: (TS28, RT-PCR)
- Tbxa2r: (TS28, RT-PCR)
- Azgp1: (TS28, RT-PCR)
- Igf1r: (TS28, RT-PCR)
- Slc6a12 (solute carrier family 6 (neurotransmitter transporter, betaine/GABA), member 12): (TS28, RT-PCR)
- Ngf: (TS28, RT-PCR)
- Bcl2: (TS28, RT-PCR)
- Fas: (TS28, RT-PCR)
- Stat5b: (TS28, RT-PCR)
- Sstr1: (TS28, RT-PCR)
- Gstt2 (glutathione S-transferase, theta 2): (TS28, RT-PCR)
- Ghrh: (TS28, RT-PCR)
- Bak1: (TS28, RT-PCR)
- Tsg101: (TS28, RT-PCR)
- Pou2af1: (TS28, RT-PCR)
- Cd22: (TS28, RT-PCR)
- Nos1: (TS28, RT-PCR)
- Hnf4a: (TS28, RT-PCR)
- Hoxb9: (TS28, RT-PCR)
- F7: (TS28, RT-PCR)
- Zrsr2: (TS28, RT-PCR)
- Kras: (TS28, RT-PCR)
- Bag1: (TS28, RT-PCR)
- Cp: (TS28, RT-PCR)
- Casp2: (TS28, RT-PCR)
- Htr5a: (TS28, RT-PCR)
- Grb2: (TS28, RT-PCR)
- Vegfa: (TS28, RT-PCR)
- Cftr: (TS28, RT-PCR)
- Ccng1: (TS28, RT-PCR)
- Myl4: (TS28, RT-PCR)
- Adk: (TS28, RT-PCR)
- Kcnma1: (TS28, RT-PCR)
- Hoxa6: (TS28, RT-PCR)
- Slc23a3 (solute carrier family 23 (nucleobase transporters), member 3): (TS28, RT-PCR)
- Wnt5a: (TS28, RT-PCR)
- Ezr: (TS28, RT-PCR)
- Hoxd9: (TS28, RT-PCR)
- Ret: (TS28, RT-PCR)
- Fadd: (TS28, RT-PCR)
- Hoxb6: (TS28, RT-PCR)
- Fabp3: (TS28, RT-PCR)
- Ccl9: (TS28, RT-PCR)
- Rora: (TS28, RT-PCR)
- Dio1: (TS28, RT-PCR)
- Cd14: (TS28, RT-PCR)
- Htr7: (TS28, RT-PCR)
- Ptn (pleiotrophin): (TS28, RT-PCR)
- Rarg: (TS28, RT-PCR)
- Bax: (TS28, RT-PCR)
- Sstr3: (TS28, RT-PCR)
- Gas1: (TS28, RT-PCR)
- Kpna2: (TS28, RT-PCR)
- Ddx3x: (TS28, RT-PCR)
- Fabp2: (TS28, RT-PCR)
- Pon2: (TS28, RT-PCR)
- Lpar1: (TS28, RT-PCR)
- Notch1: (TS28, RT-PCR)
- Sqle: (TS28, RT-PCR)
- Stat5a: (TS28, RT-PCR)
- Psmc1: (TS28, RT-PCR)
- Efs: (TS28, RT-PCR)
- Cybb: (TS28, RT-PCR)
- Apc (APC, WNT signaling pathway regulator): (TS28, RT-PCR)
- Itga2 (integrin alpha 2): (TS28, RT-PCR)
- Eef1a1: (TS28, RT-PCR)
- Tank: (TS28, RT-PCR)
- Sox7: (TS28, RT-PCR)
- Ei24: (TS28, RT-PCR)
- Tnf: (TS28, RT-PCR)
- Nf1: (TS28, RT-PCR)
- Bmp8a: (TS28, RT-PCR)
- Fabp6: (TS28, RT-PCR)
- Nefh: (TS28, RT-PCR)
- Sox1: (TS28, RT-PCR)
- Dsc2: (TS28, RT-PCR)
- Sstr4: (TS28, RT-PCR)
- Sdf4 (stromal cell derived factor 4): (TS28, RT-PCR)
- Cr1l: (TS28, RT-PCR)
- Usp10 (ubiquitin specific peptidase 10): (TS28, RT-PCR)
- Ihh: (TS28, RT-PCR)
- Lmnb1: (TS28, RT-PCR)
- Sem1: (TS28, RT-PCR)
- H2-DMb1 (histocompatibility 2, class II, locus Mb1): (TS28, RT-PCR)
- Hoxc9: (TS28, RT-PCR)
- Fkbp5: (TS28, RT-PCR)
- Calb2: (TS28, RT-PCR)
- Pafah1b2 (platelet-activating factor acetylhydrolase, isoform 1b, subunit 2): (TS28, RT-PCR)
- Cdh1: (TS28, RT-PCR)
- Wnt5b: (TS28, RT-PCR)
- Oaz1: (TS28, RT-PCR)
- Src (src proto-oncogene, non-receptor tyrosine kinase): (TS28, RT-PCR)
- Dhh: (TS28, RT-PCR)
- Wnt11: (TS28, RT-PCR)
- Kcnh1: (TS28, RT-PCR)
- mt-Nd3: (TS28, RT-PCR)
- Cacnb3: (TS28, RT-PCR)
- Idh2: (TS28, RT-PCR)
- Crip1: (TS28, RT-PCR)
- Klk1b4: (TS28, RT-PCR)
- Scnn1a: (TS28, northern) PMID:9284273; (TS27, northern) PMID:9284273
- Mapk1: (TS28, RT-PCR)
- Adora2a: (TS28, RT-PCR)
- Prkcg: (TS28, RT-PCR)
- Hsd3b5: (TS28, RT-PCR)
- Abcg1: (TS28, RT-PCR)
- Sox8: (TS28, RT-PCR)
- Pml: (TS28, RT-PCR)
- Hgf: (TS28, RT-PCR)
- Cdx2: (TS28, RT-PCR)
- Hoxa5 (homeobox A5): (TS28, RT-PCR)
- Drd1: (TS28, RT-PCR)
- Adora2b: (TS28, RT-PCR)
- Fnta (farnesyltransferase, CAAX box, alpha): (TS28, RT-PCR)
- Cd38: (TS28, RT-PCR)
- Id1 (inhibitor of DNA binding 1, HLH protein): (TS28, RT-PCR)
- Myl6: (TS28, RT-PCR)
- Hoxa7: (TS28, RT-PCR)
- Calb1 (calbindin 1): (TS28, RT-PCR)
- Psen1: (TS28, RT-PCR)
- Hspa5: (TS28, RT-PCR)
- Wnt1: (TS28, RT-PCR)
- Opn1sw: (TS28, RT-PCR)
- Hoxa10: (TS28, RT-PCR)
- Jak3: (TS28, RT-PCR)
- Cnr1: (TS28, RT-PCR)
- Pkia: (TS28, RT-PCR)
- Erbb2: (TS28, RT-PCR)
- Bcl2l1: (TS28, RT-PCR)
- Cnr2: (TS28, RT-PCR)
- Cdx1: (TS28, RT-PCR)
- Lgals3bp (lectin, galactoside-binding, soluble, 3 binding protein): (TS28, RT-PCR)
- Grid1: (TS28, RT-PCR)
- Slc2a3: (TS28, RT-PCR)
- Hoxd3: (TS28, RT-PCR)
- Vegfb: (TS28, RT-PCR)
- Hoxd4: (TS28, RT-PCR)
- Slc26a2: (TS28, RT-PCR)
- Drd2: (TS28, RT-PCR)
- Ccr2: (TS28, RT-PCR)
- Serpinb5: (TS28, RT-PCR)
- Cd8a (CD8 subunit alpha): (TS28, RT-PCR)
- Lhb: (TS28, RT-PCR)
- Mnat1: (TS28, RT-PCR)
- Jup: (TS28, RT-PCR)
- Sqstm1: (TS28, RT-PCR)
- Irs1: (TS28, RT-PCR)
- Xrcc1: (TS28, RT-PCR)
- Ccr5: (TS28, RT-PCR)
- Bid: (TS28, RT-PCR)
- Rad21: (TS28, RT-PCR)
- Gcsam: (TS28, RT-PCR)
- Oprd1: (TS28, RT-PCR)
- Mtnr1a: (TS28, RT-PCR)
- Eef1a2: (TS28, RT-PCR)
- Prkca: (TS28, RT-PCR)
- Plcg1: (TS28, RT-PCR)
- Cd7: (TS28, RT-PCR)
- Slc2a4: (TS28, RT-PCR)
- Tjp1: (TS28, RT-PCR)
- Ywhah: (TS28, RT-PCR)
- Gad2: (TS28, RT-PCR)
- Flt1: (TS28, RT-PCR)
- Ccnd2: (TS28, RT-PCR)
- Igf2r: (TS28, RT-PCR)
- Pon1: (TS28, RT-PCR)
- Tff3: (TS28, RT-PCR)
- Slc1a2: (TS28, RT-PCR)
- Gcg: (TS28, RT-PCR)
- Oprl1: (TS28, RT-PCR)
- Myh11: (TS28, RT-PCR)
- Pepd: (TS28, RT-PCR)
- Cd79b: (TS28, RT-PCR)
- Htr1d: (TS28, RT-PCR)
- Itga5: (TS28, RT-PCR)
- Klf3: (TS28, RT-PCR)
- Flot2: (TS28, RT-PCR)
- Vcl: (TS28, RT-PCR)
- Ms4a1: (TS28, RT-PCR)
- Ptger3: (TS28, RT-PCR)
- Notch4: (TS28, RT-PCR)
- Ptpn11: (TS28, RT-PCR)
- Tfb2m: (TS28, RT-PCR)
- Sis: (TS28, RT-PCR)
- Pdx1: (TS28, RT-PCR)
- Mea1: (TS28, RT-PCR)
- Ctnnb1: (TS28, RT-PCR)
- Rtkn: (TS28, RT-PCR)
- Igh-V7183: (TS28, RT-PCR)
- Penk: (TS28, RT-PCR)
- Fgf9: (TS28, RT-PCR)
- Sox11: (TS28, RT-PCR)
- Gsdme: (TS28, RT-PCR)
- Ccnd1: (TS28, RT-PCR)
- Gpr19: (TS28, RT-PCR)
- Lep: (TS28, RT-PCR)
- Camk2b: (TS28, RT-PCR)
- Prdx2: (TS28, RT-PCR)
- Htr2a: (TS28, RT-PCR)
- Itgb4 (integrin beta 4): (TS28, RT-PCR)
- Itga3: (TS28, RT-PCR)
- Elavl2: (TS28, RT-PCR)
- Ctcf: (TS28, RT-PCR)
- Pdgfa: (TS28, RT-PCR)
- Dvl3: (TS28, RT-PCR)
- Fbp2: (TS28, RT-PCR)
- Ager: (TS28, RT-PCR)
- Csnk2a1: (TS28, RT-PCR)
- Tac2: (TS28, RT-PCR)
- Pdia3: (TS28, RT-PCR)
- Map4k2 (mitogen-activated protein kinase kinase kinase kinase 2): (TS28, RT-PCR)
- Irgm1: (TS28, RT-PCR)
- Col4a1: (TS28, RT-PCR)
- Pafah1b3: (TS28, RT-PCR)
- Slc2a1: (TS28, RT-PCR)
- Igfbp7: (TS28, RT-PCR)
- Chgb: (TS28, RT-PCR)
- Pnoc: (TS28, RT-PCR)
- Drd3 (dopamine receptor D3): (TS28, RT-PCR)
- Sox6: (TS28, RT-PCR)
- Abcb1a: (TS28, RT-PCR)
- Htr2c: (TS28, RT-PCR)
- Mapk3: (TS28, RT-PCR)
- Ltbr: (TS28, RT-PCR)
- Gcdh: (TS28, RT-PCR)
- Sox9 (SRY (sex determining region Y)-box 9): (TS28, RT-PCR)
- Gnb1: (TS28, RT-PCR)
- Plk4: (TS28, RT-PCR)
- Igh-8: (TS28, RT-PCR)
- Itga4 (integrin alpha 4): (TS28, RT-PCR)
- Nos3: (TS28, RT-PCR)
- Brca2: (TS28, RT-PCR)
- Ocln: (TS28, RT-PCR)
- Gpr65: (TS28, RT-PCR)
- Plcb1: (TS28, RT-PCR)
- Tmpo: (TS28, RT-PCR)
- Hoxa3: (TS28, RT-PCR)
- Ada: (TS28, RT-PCR)
- Sstr2: (TS28, RT-PCR)
- Pla2g2c (phospholipase A2, group IIC): (TS28, RT-PCR)
- Igkc: (TS28, RT-PCR)
- Prlr (prolactin receptor): (TS28, RT-PCR)
- Kcnj12: (TS28, RT-PCR)
- Chga: (TS28, RT-PCR)
- Ptk2: (TS28, RT-PCR)
- Adrb1: (TS28, RT-PCR)
- Adcy4: (TS28, RT-PCR)
- Apoe: (TS28, RT-PCR)
- Sox4: (TS28, RT-PCR)
- Nid1: (TS28, RT-PCR)
- Mcl1: (TS28, RT-PCR)
- Rgl2 (ral guanine nucleotide dissociation stimulator-like 2): (TS28, RT-PCR)
- Jund: (TS28, RT-PCR)
- Camk2a (calcium/calmodulin-dependent protein kinase II alpha): (TS28, RT-PCR)
- Slc6a13: (TS28, RT-PCR)
- Adcy5: (TS28, RT-PCR)
- Ephb4: (TS28, RT-PCR)
- Utrn: (TS28, RT-PCR)
- Dag1: (TS28, RT-PCR)
- Vip: (TS28, RT-PCR)
- Laptm4a: (TS28, RT-PCR)
- Hspa1l: (TS28, RT-PCR)
- Rhod: (TS28, RT-PCR)
- Slc6a9: (TS28, RT-PCR)
- Ace: (TS28, RT-PCR)
- Edn1: (TS28, RT-PCR)
- Gck: (TS28, RT-PCR)
- Stat3: (TS28, RT-PCR)
- Pde1c: (TS28, RT-PCR)
- Braf: (TS28, RT-PCR)
- Prkacb: (TS28, RT-PCR)
- Rara: (TS28, RT-PCR)
- St8sia1 (ST8 alpha-N-acetyl-neuraminide alpha-2,8-sialyltransferase 1): (TS28, RT-PCR)
- Aqp4: (TS28, RT-PCR)
- Hccs: (TS28, RT-PCR)
- Clgn (calmegin): (TS28, RT-PCR)
- Adora1: (TS28, RT-PCR)
- H2-D1: (TS28, RT-PCR)
- Ryk: (TS28, RT-PCR)
- Prkar1b: (TS28, RT-PCR)
- Fgd1 (FYVE, RhoGEF and PH domain containing 1): (TS28, RT-PCR)
- Ppox (protoporphyrinogen oxidase): (TS28, RT-PCR)
- Ins2: (TS28, RT-PCR)
- Htr1f: (TS28, RT-PCR)
- Cd247 (CD247 antigen): (TS28, RT-PCR)
- Fgfr1: (TS28, RT-PCR)
- Ccna2: (TS28, RT-PCR)
- Notch2: (TS28, RT-PCR)
- Kcnab2: (TS28, RT-PCR)
- Cnbp: (TS28, RT-PCR)
- Cdc42: (TS28, RT-PCR)
- Hoxa2: (TS28, RT-PCR)
- Htr2b: (TS28, RT-PCR)
- Chuk (conserved helix-loop-helix ubiquitous kinase): (TS28, RT-PCR)
- Shc3: (TS28, RT-PCR)
- Rras (RAS oncogene related): (TS28, RT-PCR)
- Ache: (TS28, RT-PCR)
- Camk4 (calcium/calmodulin-dependent protein kinase IV): (TS28, RT-PCR)
- Prkcq: (TS28, RT-PCR)
- Prkar2a: (TS28, RT-PCR)
- Mapre1 (microtubule-associated protein, RP/EB family, member 1): (TS28, RT-PCR)
- Ube2h (ubiquitin-conjugating enzyme E2H): (TS28, RT-PCR)
- Bcl6: (TS28, RT-PCR)
- Jak1: (TS28, RT-PCR)
- Nt5e: (TS28, RT-PCR)
- Cd47: (TS28, RT-PCR)
- Dgcr2: (TS28, RT-PCR)
- Cyp7b1: (TS28, RT-PCR)
- Cd4: (TS28, RT-PCR)
- Bad: (TS28, RT-PCR)
- Clec4d: (TS28, northern) PMID:9660840
- Amy: (TS28, RT-PCR)
- Kdr: (TS28, RT-PCR)
- Esr1: (TS28, RT-PCR)
- Vav2: (TS28, RT-PCR)
- Slc11a1: (TS28, RT-PCR)
